Gene set: FUK
Species: Homo sapiens
Database: Harmonizome dataset Pathway Commons Protein-Protein Interactions
Description: fucokinase. The protein encoded by this gene belongs to the GHMP (galacto-, homoserine, mevalonate and phosphomevalonate) kinase family and catalyzes the phosphorylation of L-fucose to form beta-L-fucose 1-phosphate. This enzyme catalyzes the first step in the utilization of free L-fucose in glycoprotein and glycolipid synthesis. L-fucose may be important in mediating a number of cell-cell interactions such as blood group antigen recognition, inflammation, and metastatis. While several transcript variants may exist for this gene, the full-length nature of only one has been described to date. [provided by RefSeq, Jul 2008] (NCBI Entrez Gene Database, 197258)
Link: http://www.ncbi.nlm.nih.gov/gene/197258
Set type: interacting protein
Association: protein-protein associations from low-throughput or high-throughput protein-protein interaction data
Measurement: association by data aggregation

Genes (135):
ACTB, ACTG1, ACTN1, ACTN4, AHNAK, ANP32B, ANXA11, ANXA2, AP2B1, AP3D1, AP3S1, APEX1, ARF1, ARHGDIB, ARL2, ATP6V1A, ATP6V1B2, ATP6V1C1, ATP6V1E1, AXIN1, C11ORF48, CAND1, CAPZA1, CAPZA2, CASP10,
CD46, CD9, CFL1, CHMP2A, CLTC, COMMD5, COPB1, COPZ1, CSE1L, CSK, CYFIP1, DNM1L, DNM2, DYNC1H1, EHD1, EHD4, ENO1, EPB41L2, EZR, FLNA, FLNB, FLNC, FNTA, GAPDH, GPA33,
GSK3B, IFRD1, IPO5, IQGAP1, IQGAP2, KHDRBS1, KIF5B, KLC1, KPNB1, LASP1, LDHA, LDHB, LGALS4, MAPK1, MAPK3, MSN, MX1, MYH14, MYH9, MYL6, MYL6B, NCAPG, PCNA, PDCD10, PHGDH,
PKM, PLAA, PLCB3, PLEC, PPL, PPP1CA, PPP2R1A, PPP2R2A, PPP5C, PRKDC, RAB11A, RAB15, RAB5B, RAB5C, RAB7A, RAC1, RAC2, RACK1, RAN, RCC2, RDX, RIGI, SART3, SEC31A, SELENBP1,
SEPTIN2, SEPTIN7, SEPTIN9, SET, SETD3, SH3GL2, SNX1, SNX2, SPTAN1, SPTBN1, SRP14, SRP68, SRP72, STIP1, STX3, TFRC, TKFC, TLN1, TNPO1, TPM3, TRIM28, UBC, UBE2O, UBQLN1, UBQLN2,
UBXN1, USO1, VSNL1, WNK1, XPO1, XPO4, XPO5, XPO7, XPOT, ZWILCH
